# DIPHENADIONE

Organism: Homo sapiens
Source: DGIdb

Targets (4):
- GMNN (geminin DNA replication inhibitor): DTC
- NFE2L2 (NFE2 like bZIP transcription factor 2): DTC
- USP1 (ubiquitin specific peptidase 1): DTC
- VDR (vitamin D receptor): DTC
